cingulate gyrus, frontal part, right, inferior bank of gyrus
Homo sapiens, Harmonizome dataset Allen Brain Atlas Adult Human Brain Tissue Gene Expression Profiles

Set type: tissue
Association: gene-tissue associations by differential expression of gene across tissues
Measurement: gene expression by microarray

High expression (73):
- CCL4 (C-C motif chemokine ligand 4)
- CDK1 (cyclin dependent kinase 1)
- C1QTNF9B (C1q and TNF related 9B)
- SPINK9 (serine peptidase inhibitor Kazal type 9)
- COASY (Coenzyme A synthase)
- DTL (denticleless E3 ubiquitin protein ligase adapter)
- LOC100287728
- KRT1 (keratin 1)
- MUCL1 (mucin like 1)
- C16orf95 (chromosome 16 open reading frame 95)
- TOPBP1 (DNA topoisomerase II binding protein 1)
- ENO1 (enolase 1)
- GLP2R (glucagon like peptide 2 receptor)
- LIPJ (lipase family member J)
- PGA3 (pepsinogen A3)
- ADAD2 (adenosine deaminase domain containing 2)
- ATAT1 (alpha tubulin acetyltransferase 1)
- AP2M1 (adaptor related protein complex 2 subunit mu 1)
- SNORD81 (small nucleolar RNA, C/D box 81)
- PRMT5 (protein arginine methyltransferase 5)
- TAF9 (TATA-box binding protein associated factor 9)
- AMPD2 (adenosine monophosphate deaminase 2)
- CCNYL1 (cyclin Y like 1)
- TMEM244 (transmembrane protein 244)
- TYW5 (tRNA-yW synthesizing protein 5)
- TMSB4Y (thymosin beta 4 Y-linked)
- SELE (selectin E)
- NDUFC2 (NADH:ubiquinone oxidoreductase subunit C2)
- SMIM1 (small integral membrane protein 1 (Vel blood group))
- WNT10B (Wnt family member 10B)
- LONP2 (lon peptidase 2, peroxisomal)
- ASB2 (ankyrin repeat and SOCS box containing 2)
- HSPA8 (heat shock protein family A (Hsp70) member 8)
- BRK1 (BRICK1 subunit of SCAR/WAVE actin nucleating complex)
- DUSP28 (dual specificity phosphatase 28)
- SERF1A (small EDRK-rich factor 1A)
- MDH2 (malate dehydrogenase 2)
- CRYGN (crystallin gamma N)
- GSG1 (germ cell associated 1)
- NELFB (negative elongation factor complex member B)
- GNB4 (G protein subunit beta 4)
- NECTIN3 (nectin cell adhesion molecule 3)
- NUDT18 (nudix hydrolase 18)
- C16orf54 (chromosome 16 open reading frame 54)
- SLC25A22 (solute carrier family 25 member 22)
- TMEM233 (transmembrane protein 233)
- PI4KAP2 (phosphatidylinositol 4-kinase alpha pseudogene 2)
- CSN1S1 (casein alpha s1)
- TECTA (tectorin alpha)
- GFUS (GDP-L-fucose synthase)
- SLN (sarcolipin)
- VWA3A (von Willebrand factor A domain containing 3A)
- LAGE3 (L antigen family member 3)
- A4GALT (alpha 1,4-galactosyltransferase (P1PK blood group))
- OR5B17 (olfactory receptor family 5 subfamily B member 17)
- VPS8 (VPS8 subunit of CORVET complex)
- SCARA5 (scavenger receptor class A member 5)
- PGAP6 (post-GPI attachment to proteins 6)
- AARS1 (alanyl-tRNA synthetase 1)
- ZNHIT3 (zinc finger HIT-type containing 3)
- TMEM8B (transmembrane protein 8B)
- JMJD4 (jumonji domain containing 4)
- RAD51D (RAD51 paralog D)
- TRAP1 (TNF receptor associated protein 1)
- DNAJA1 (DnaJ heat shock protein family (Hsp40) member A1)
- PRKD2 (protein kinase D2)
- NAA10 (N-alpha-acetyltransferase 10, NatA catalytic subunit)
- ANKRD18DP (ankyrin repeat domain 18D, pseudogene)
- NIT1 (nitrilase 1)
- AGAP3 (ArfGAP with GTPase domain, ankyrin repeat and PH domain 3)
- CMSS1 (cms1 ribosomal small subunit homolog)
- AXL (AXL receptor tyrosine kinase)
- EGR2 (early growth response 2)

Low expression (370):
FAM91A1, LTV1, CYP24A1, ZSWIM8, OR1D2, PRDM15, OR4F3, SWSAP1, CATSPERE, ZC3H10, CTDP1, TOPORS, XPO4, TAF2, MKLN1, ZNF792, NUBP1, SLC22A5, GOLGA4, ZBTB39, DKC1, KCTD18, PBOV1, SLC1A7, RPE65,
SOST, MPHOSPH10, U2SURP, IGFL2, ADPRH, MASP2, PGBDF, THAP1, ALDH18A1, TMBIM4, SLC39A1, SLC19A2, GALP, PDIA6, PAK1IP1, TMCC1, ETFBKMT, ASF1A, RHOD, PDIA4, RP1L1, THADA, LCK, LOC644135, WFDC3,
TFPI, SPART-AS1, CYP4F11, ZNF2, TMEM252, ZKSCAN7, INTS9, SLC13A2, ZBTB5, ELMOD2, ADGRF3, RCC1, CSAG4, ABRAXAS1, PAQR7, SHH, KRT4, KLHL6, SOCS3, NIBAN3, MORC1, PABPC4L, DNAH10, PSMD5, LOC401131,
USP10, YTHDF1, ODAD1, CDA, STYX, EDEM2, NHLH1, ABHD5, PLA2G4D, SUZ12, CSNK1A1, TAS1R1, GATAD2A, STT3A, G3BP1, DNAI1, HNRNPA1L2, SYF2, GPBP1L1, ALDH3A2, ZBTB33, IL20RB, ELAC1, IL37, SCML2,
NR1I3, AQR, ALG2, CEACAM1, MCC, ALKBH5, PLA2G1B, SLC16A4, P3H1, METTL15, ACBD3, INTS2, PCDHGA1, SASS6, CCDC116, NOX5, BAG5, MC5R, FIRRE, ZFY, ZNF644, TIGD1, METTL14, KRT18P55, RNF19B,
ALOXE3, SSR1, LENG9, BIRC6, ERCC6L2-AS1, CLEC17A, ACAP2, DKFZP434A062, KATNA1, KIRREL1, PIGN, LINC00339, HNRNPL, PLA2G4E, ZNHIT1, PARS2, LARP4, FKBP7, ZNF616, BBS9, CDC45, ZBTB34, ZNF260, BTNL2, TMEM69,
ZNF518A, CIMIP7, NKAPL, AFG2A, MAGEB1, FAN1, MAB21L3, HAS3, WDR5B, NUCKS1, CFAP53, CENPQ, SMC2, SLFN11, SETMAR, ZNF599, UBR2, TOP1P2, NEK1, ZNF175, SP140L, GDAP2, TMEM39A, CASQ2, ADORA2A,
EEF2K, LOC100288560, SPRTN, IFNLR1, TWNK, PLEKHF1, PIK3CA, CFAP126, PROM2, SAAL1, HMCN1, ANPEP, IL7R, ARHGEF39, AOC3, LOC401913, TCF12, ESCO1, RRP1B, RELA, TLR10, SMAD5, DHX15, HAUS4, SBSPON,
TRIM40, PRRC1, ART5, TMA16, PRELID3B, TRIM47, CCNT1, HTR6, KIR2DL4, KCTD5, ACRV1, TRIM63, CARD8, ASB12, DHX29, AMBP, SLC50A1, TIGD2, LOC642929, ZNF165, MED7, ECD, CNNM2, ZSCAN9, SLC24A5,
GSTCD, IRF2, METTL18, TFAM, LRRC52, GUCD1, IRF6, MANEA, WDR70, DUSP16, ANKRD22, TFF2, SCP2, ENTPD5, IL1R1, SEC31A, HS6ST2, STAG2, SLC4A5, MARVELD1, LIMD1, USP38, GREB1L, HAUS6, KRT13,
FHDC1, CAVIN3, RNF113A, ZWILCH, SEC61A1, PEX12, SNX33, SRSF7, LCA5, GPR37L1, PTPN7, ADGRE2, ZNF300, TAS2R45, ZNF20, ATAD1, PHKA1, FHL5, ARK2N, MARS2, ACO1, LOC401777, UTP15, USP47, ARCN1,
SHQ1, ZNF490, TMED7, CASS4, GRWD1, CMC4, FANCM, ATF6, LINC00847, LOC100130285, NPY4R, PAK2, VGLL3, MAMSTR, DENND1B, PPP1R15B, OR5K3, TCP11L2, CHD1, SPDYE2, CD46, LRRC58, C5orf22, ASPG, SP2,
CCDC50, ASCC2, GEMIN5, STEEP1, BIRC7, SMAD5-AS1, LOC644450, SLC7A6, LRR1, TET1, SPATA9, SLC22A1, MYMK, SPPL2C, LY6G5C, ZNF662, FOXN2, ADIPOR1, SPANXN5, ZKSCAN2, MRAP, CUL5, OLFML1, HNRNPF, ZNF35,
AURKC, CDKN2A, PSKH2, ZKSCAN8, COL6A5, DNTTIP2, SHISA6, C18orf54, LRP6, HDAC2, LOC728175, FKBP2, NKAPP1, HLA-F-AS1, SWT1, FAM151A, MIMS2, GPR180, TAF3, OR11A1, ALG9, PRSS30P, NSD1, LETM2, CATSPERT,
FANCC, UBE4A, FMO1, CLCA1, CLEC1A, CTSG, TMEM37, LTN1, RRN3, OMD, KAAG1, C11orf52, DNAAF5, CHAC2, CCDC121, RPL23AP53, CEP135, TMEM170A, MAP3K1, ELF1
